Disease: Progressive inability to walk
Species: Homo sapiens
Database: DisGeNET, all sources
UMLS: C1836843
Class: Finding

Score 0.1 to 0.3 (10):
CLN3 HINT1 PSEN1 ALDH18A1 FARS2 SLC39A14 QRICH1 DARS2 PTPRQ CRPPA
